microRNA set: IkappaB kinase complex (GO:0008385)
Species: Homo sapiens
Database: miEAA, GO Annotations indirect mature

microRNAs (167):
hsa-let-7b-5p, hsa-let-7d-5p, hsa-miR-122-5p, hsa-miR-1225-3p, hsa-miR-1229-3p, hsa-miR-1233-3p, hsa-miR-124-3p, hsa-miR-1251-3p, hsa-miR-1267, hsa-miR-1277-5p, hsa-miR-1284, hsa-miR-1304-5p, hsa-miR-1307-3p, hsa-miR-1321, hsa-miR-1343-5p, hsa-miR-143-5p, hsa-miR-148a-3p, hsa-miR-151a-3p, hsa-miR-15a-5p, hsa-miR-16-5p, hsa-miR-17-3p, hsa-miR-1827, hsa-miR-183-5p, hsa-miR-185-5p, hsa-miR-190a-3p,
hsa-miR-1915-3p, hsa-miR-193b-5p, hsa-miR-195-5p, hsa-miR-199a-5p, hsa-miR-200b-3p, hsa-miR-200c-3p, hsa-miR-203b-3p, hsa-miR-2054, hsa-miR-214-3p, hsa-miR-218-5p, hsa-miR-221-3p, hsa-miR-223-3p, hsa-miR-2276-5p, hsa-miR-23a-3p, hsa-miR-23b-3p, hsa-miR-2467-5p, hsa-miR-26b-5p, hsa-miR-27a-3p, hsa-miR-27b-3p, hsa-miR-3135b, hsa-miR-3150b-3p, hsa-miR-3162-5p, hsa-miR-3183, hsa-miR-3188, hsa-miR-320a-3p,
hsa-miR-320b, hsa-miR-329-3p, hsa-miR-335-5p, hsa-miR-338-5p, hsa-miR-342-3p, hsa-miR-3612, hsa-miR-3619-5p, hsa-miR-362-3p, hsa-miR-3652, hsa-miR-3922-5p, hsa-miR-3929, hsa-miR-3941, hsa-miR-3975, hsa-miR-4270, hsa-miR-4278, hsa-miR-4300, hsa-miR-4306, hsa-miR-4320, hsa-miR-4430, hsa-miR-4441, hsa-miR-4445-5p, hsa-miR-4462, hsa-miR-4469, hsa-miR-4478, hsa-miR-4487,
hsa-miR-450b-5p, hsa-miR-4510, hsa-miR-451a, hsa-miR-4638-5p, hsa-miR-4644, hsa-miR-4649-3p, hsa-miR-4716-3p, hsa-miR-4722-5p, hsa-miR-4723-3p, hsa-miR-4723-5p, hsa-miR-4731-3p, hsa-miR-4739, hsa-miR-4753-5p, hsa-miR-4756-5p, hsa-miR-4784, hsa-miR-4789-3p, hsa-miR-4789-5p, hsa-miR-4801, hsa-miR-485-5p, hsa-miR-488-5p, hsa-miR-497-5p, hsa-miR-500b-3p, hsa-miR-5011-5p, hsa-miR-503-5p, hsa-miR-504-3p,
hsa-miR-513a-5p, hsa-miR-513b-5p, hsa-miR-518a-5p, hsa-miR-5190, hsa-miR-5196-3p, hsa-miR-527, hsa-miR-548aw, hsa-miR-5580-3p, hsa-miR-5582-5p, hsa-miR-5591-5p, hsa-miR-561-5p, hsa-miR-5698, hsa-miR-603, hsa-miR-6127, hsa-miR-6129, hsa-miR-6130, hsa-miR-6133, hsa-miR-642a-5p, hsa-miR-6499-3p, hsa-miR-650, hsa-miR-6500-3p, hsa-miR-6510-5p, hsa-miR-6515-3p, hsa-miR-665, hsa-miR-6726-5p,
hsa-miR-6731-5p, hsa-miR-6732-5p, hsa-miR-6746-5p, hsa-miR-6749-3p, hsa-miR-6754-5p, hsa-miR-6758-5p, hsa-miR-676-5p, hsa-miR-6760-5p, hsa-miR-6764-5p, hsa-miR-6765-5p, hsa-miR-6769b-3p, hsa-miR-6771-5p, hsa-miR-6773-3p, hsa-miR-6787-3p, hsa-miR-6794-5p, hsa-miR-6805-5p, hsa-miR-6807-5p, hsa-miR-6856-5p, hsa-miR-6870-5p, hsa-miR-6873-5p, hsa-miR-6878-5p, hsa-miR-6879-3p, hsa-miR-6884-5p, hsa-miR-6892-3p, hsa-miR-6894-5p,
hsa-miR-708-5p, hsa-miR-7111-3p, hsa-miR-7111-5p, hsa-miR-7154-3p, hsa-miR-7158-3p, hsa-miR-7160-5p, hsa-miR-761, hsa-miR-765, hsa-miR-766-5p, hsa-miR-8056, hsa-miR-8085, hsa-miR-8485, hsa-miR-877-3p, hsa-miR-887-3p, hsa-miR-920, hsa-miR-939-5p, hsa-miR-98-5p
